# lateral part of r5B

Organism: Mus musculus
Source: Enrichr library Allen Brain Atlas
Set type: genes expressed above or below the brain average in a brain structure
Resource: http://www.brain-map.org/

Up-regulated or higher (301):
Stk24, Smpd2, Pcyt1b, Myc, Plg, Slc45a3, Cisd2, Shcbp1, Cmtm3, Slc38a4, Tmem125, Usp50, Icam4, Tbx15, Zcwpw2, Wnt4, Ghrh, Adra2b, Spata16, Klf1, Pafah2, Calcb, Prss37, Pappa, Tmed1,
Fam89b, Slc35h1, Krcc1, Slc9a8, Spaca7, Fbxo17, Wnt2b, Atg7, Cr2, Mto1, Kif12, Dcun1d1, Spr, Fbxo32, Itpkc, Nudt7, Ccs, Cysltr2, Eya3, Klhl15, Oas1b, Angpt4, Acadm, Trdn, Abcc2,
Or52b4, Chrna1, Il22ra1, Tgfb1i1, Creb3l3, Mtap, Insl5, Hck, Mfsd6l, Thumpd1, Exosc3, Slc28a2, E4f1, Slc11a2, Coq7, Zkscan6, Cast, Nat1, Samd3, Cyp7a1, Gja3, Syt15, OR1I1, Ccdc116, Gtf3c5,
Gcnt1, Cyp24a1, Upf2, Gsta3, Shroom1, TAS2R60, Enox2, Inhbb, Pabpc4, Crbn, Allc, Rubcnl, Abhd11, Cnot6, Xkr9, Prrg4, Prap1, Rpl12, Agr2, Ythdf2, Ttf2, Prmt3, Dipk1a, Elovl5, Adrb2,
Plac8, Gsdme, Letmd1, S100b, Accs, Cc2d1b, Aspg, Nrap, Shq1, Ocm, Slc35a3, Fshb, Ctxn2, Rbm4b, Haus4, Nhlh1, Napsa, Stat1, Lpp, Relb, Lrsam1, Rfk, Ttc9c, Itga3, Pglyrp2,
Gsdmd, Ttbk1, Mcam, Tm7sf2, Wnt8b, Cetn2, Mlana, Topbp1, Fars2, Slc1a7, Col14a1, Tmem207, Nrg4, Parp16, Vac14, Slamf7, Gstm3, Adamdec1, Spp1, Axin1, Clrn3, Fkbp11, Stambpl1, Adamtsl4, Steap4,
Sarm1, Metap1, Or8d4, Cd302, Slco1c1, Zfp503, Ttll12, Aqp9, Siah3, Pde6b, Plac8l1, Emilin2, Pgr, Ttn, Smurf1, Slc18a3, Scpep1, Or11h6, Arrdc5, Hunk, Pex14, Il36a, Wnt10b, Sbno2, Nsun3,
Klhl24, Kat5, Prrx2, Kcnk9, Insc, Adam19, Hmox1, Wee2, Glra4, Grin3b, TPD52L3, Styxl1, Btbd1, Tnni3k, Gstm1, Atp8b1, Ublcp1, Tubb4a, C19ORF47, C1ORF158, Tmigd1, Adgrg2, Ptcd2, Pmp22, Mvk,
Dbp, Iars2, Cyp1b1, Adamtsl5, Plaat3, Il17rc, Rab7b, Higd1c, Lgals1, Stk31, Pld1, Cdv3, Dbx1, Peli3, Igf2bp3, Lair1, Asb9, Impg1, Zcwpw1, Tmem38b, Nxnl2, Itga1, Gcsh, Zfp3, Exosc4,
Opa3, Ddit4l, Lrrc27, Sigmar1, Tonsl, Entpd3, Hsf2bp, Plxna3, Col9a1, C12ORF65, Ppih, C16ORF86, Erich1, Surf6, Samd11, Entpd6, Ano4, Irak3, C8ORF33, Folr2, Ei24, Calhm4, Il18rap, Casp14, C1ql4,
Tyw1, Phospho2, Cd48, Edn3, Zdhhc19, Prss42, Ubr1, Cdcp2, Nod2, Atpsckmt, Arid3a, Cln3, Itpr3, Stk32a, Ufc1, Kcna10, Lsm3, Efna4, Usp39, Rpa2, Bcl6b, Slc16a10, Spsb2, Zfp296, Alkbh4,
Ppl, Mospd1, Popdc3, Tsc22d4, Tmprss12, Carhsp1, Ints9, Spink5, Atp5pf, Mrgprf, Bpifb1, Aste1, Tmem219, Fst, Tlcd2, Ccne2, Atox1, Pigz, Rwdd4a, Rwdd2b, Spaca3, Tars1, Tsfm, Sv2c, Vars1,
C14ORF119

Down-regulated or lower (300):
Adsl, Agap2, Ahctf1, Ajap1, Alas2, Aldob, Alg3, Alox15, Amn1, Ankra2, Ap3d1, Aph1b, Api5, Apold1, Aqp2, Aqp3, Arglu1, Arid5a, As3mt, Astn1, Atf5, Atf7, Atp13a1, Atxn7l1, Axin2,
Bahcc1, Bbx, Bmp2, Brd2, C1ORF95, C2ORF50, C3ORF18, C8ORF76, Cacna1g, Cacna2d1, Camk1, Camk2a, Capn6, Casd1, Casp6, Ccdc82, Cebpa, Celf2, Celf4, Chchd4, Chst11, Clcn1, Clk4, Clp1, Cnot3,
Commd7, Cpsf7, Crmp1, Crx, Ctdsp1, Ctdsp2, Cth, Ctsf, Ctsg, Cxadr, Cyba, Cyld, CYP21A2, Cyria, Cytip, Cyyr1, Dclre1a, Ddost, Ddx5, Ddx6, Dgcr8, Dlk2, Dntt, Dpy19l3, E2f5,
Ebf1, Ednrb, Efcab9, Efnb1, Egfr, Elf1, Eps8l2, Ero1b, Etv5, Ext2, Fam120c, Fgf13, Fkbp10, Foxj2, Frmpd2, Fxyd5, Gal3st3, Ganab, Gata5, Gcm2, Gdf6, Gipr, Glce, Gldc, Glipr1l2,
Glod4, Gnai2, Gpr146, Gpr20, Gpr35, Grb7, Gria1, Gria2, Grik1, Grik3, Grik5, Grk3, Grtp1, Hectd4, Hivep2, Hmg20a, Hmgn1, Hnrnpl, Hpcal4, Hpdl, Htatsf1, Hyal4, Hyou1, Ifitm3, Il10rb,
Il17re, Ilk, Irf5, Itga11, Itgal, Itm2c, Kat2a, Kcnf1, Kcng3, Kctd12, Kdm2a, Kdm6a, Klf4, Klf5, Klhl36, Kmt5b, Lama4, Lamp3, Lca5, Ldha, Leng8, LOC102288414, Lpcat3, Lrrn2, Map2k1,
Marveld1, Mmd, Morf4l2, Mov10, Mpdz, Mpp3, Mpped2, Mrpl14, Ncald, Ncoa5, Ndst1, Nedd8, Nktr, Nlgn3, Nop58, Npas2, Nr2c2, Ntsr2, Nwd1, Nxph3, Or4d6, Osgep, Osr2, P2ry1, Pbx2,
Pcdha11, Pcdha3, Pcdhga10, Pcdhga5, Pcdhga7, Pcdhga8, Pck1, Pcmtd2, Pcsk2, Pdgfc, Pdx1, Pdxp, Pisd, Plekhg6, Ppic, Ppp1r11, Ppp1r16a, Pprc1, Ppt1, Pkd1, Prkg1, Prr14, Prrg3, Prss33, Pth1r,
Ptpn2, Pum2, Qpctl, Qrfpr, Qsox2, Rab21, Rai14, Rapgefl1, Rcn1, Rdh10, Reln, Rev3l, Rflnb, Rhbdl1, Rint1, Ripor2, Rnf114, Rnf215, Rpgr, Rpl21, Rs1, Rybp, Safb, Sbf2, Scn2a,
Sdc2, Sdc3, Sdccag8, Sec61a1, Sema3f, Septin12, Sergef, Serp2, Setdb1, Sap130, Sfxn1, Sgip1, Shisa7, Sipa1l1, Slc1a3, Slc25a38, Slc2a13, Slc52a2, Slc71a2, Slc9a2, Smarca1, Smarcc2, Smc3, Smpd3, Snx15,
Snx33, Sp4, Srsf1, Srsf6, Sstr1, St14, St6galnac5, Stox2, Synpr, Syt1, Taf6, Thbs4, Themis, Tmem52, Tmem91, Tnfaip3, Tnrc6b, Tnrc6c, Tob1, Tram1l1, Tsnax, Ttyh1, Ttyh3, Tub, Txn2,
Uba2, Ubtf, Ucma, Ugt2a1, Unc5c, Unc5d, Unc80, Unk, Urm1, Usp34, Xbp1, Zbtb37, Zer1, Zfp207, Zfp36l1, Zfp41, Zfp523, Zfp697, Zfp865, Zic1, Zmym3, Zmym4, Zmym5, ZNF43, ZNF616
